# NORARTOCARPETIN

Organism: Homo sapiens
Source: Probes & Drugs

Targets (8):
- PTPN12 (protein tyrosine phosphatase non-receptor type 12): biochemical pActivity 4.68
- PTPN22 (protein tyrosine phosphatase non-receptor type 22): biochemical pActivity 4.52
- BACE1 (beta-secretase 1): biochemical pActivity 4.08; cellular pActivity 4.22
- PPO2: biochemical pActivity 7.56
- PTPA (protein phosphatase 2 phosphatase activator): biochemical pActivity 4.92
- PTGS1 (prostaglandin-endoperoxide synthase 1): biochemical pActivity 4.85
- PTPN1 (protein tyrosine phosphatase non-receptor type 1): biochemical pActivity 5.29
- TYR (tyrosinase): biochemical pActivity 7.64
